Transcription factor: HOXA2 (homeobox A2)
Species: Homo sapiens
Database: ChEA3 tissue library, fibroblast
Content: genes co-expressed with the factor in samples of this tissue

Co-expressed genes (300):
HOXB6, IGFBP6, CARD16, TCN2, GPR20, CLU, RPL15P4, PPP1R14A, YIF1B, HOXB3, PLK2, NAPRT, AZGP1, CLMB, MTRNR2L12, CIMAP1A, CCN2, SIX1, GPR151, CACNG4, AVPI1, RTL8C, MYD88, ANKRD60, RASSF2,
RP11-814E24.1, DGCR6L, HOXA5, PPT2, MPG, APRT, METTL26, ETHE1, SLC38A5, S100A10, AC016753.1, S100A13, ITM2B, PROZ, WNT2, DNPH1, HYAL2, RFPL4AP5, SH3BGRL3, IGLV1-41, PSMB1, PROCR, CST3, MCCD1, WLS,
ATP5MC1P8, RXFP4, ASB16, HRH2, RP11-19J3.5, VSNL1, OR52I1, CH507-9B2.3, RAMP1, CDO1, MTATP6P11, C19orf33, TIMP1, YPEL4, TMSB4X, PGA4, RP11-111F5.5, TMEM205, OR7E108P, NDUFAB1, TFG, RGS2, TEKT5, RNASET2, TGFBI,
YIF1A, AC104451.2, TBCB, TEK, CAVIN3, ATP4B, TH, KCNH2, SHISA5, TMEM147, TMSB10P1, MIF, LGALS3, AC108059.4, GJB2, YWHAQ, WDR45, ABI3, GUK1, AC007272.3, NDUFB10, LRRC17, JTB, ATRAID, AC241585.1,
BCAT1, SMAD1, TCP11, FCGRT, SNX32, WNT16, MRPS26, AC254560.1, S100A16, GSTP1, MAL, SVIP, SDHAF1, P2RX5, SPR, CPNE1, SMARCE1, PIGM, INPP1, TBCC, INSM2, UNC50, OVCA2, HOXB2, HSPB8,
CASP12, HOXB4, KRT4, DDOST, PHLDA1, GTF2A2, LLNLR-285B5.1, LUZP2, BBLN, PTHLH, SLC67A1, LAMTOR5, GNG5, HNRNPH2, NDUFS8, CSDC2, TMEM160, WDR38, NICOL1, G6PC3, PPA1, SCP2, KLF3, NDUFA8, CYC1,
CALCRL, MTG1, KRT10, TSPAN3, ELOVL1, CD9, S100A6, CD59, BID, PRDX5, NPC2, RAMP3, HOXB5, NDUFS5, TM7SF2, PDCD6, OST4, ARRDC1, LENEP, CCDC17, TIMM23, CAVIN2, ANAPC10P1, DNAH5, RNF225,
NCBP2AS2, SOX11, RP11-736N17.11, CNBP, RABAC1, CMAS, TSPAN12, RAB34, NUBP2, MLC1, BEST1, ATG3, TRDC, UQCRQ, CIAO2B, ATP6V1F, TUBA1A, NXPH1, FAM32A, C18orf32, SNRPD2, FLAD1, PLPP5, SARAF, BTK,
ST6GALNAC5, MDP1, COPE, IQCB2P, TUSC3, NME3, TMEM200C, SH3BGRL, NDUFB8, EMC4, TNXA, ACBD6, LRRC75A, EXOSC5, CHRNB2, MTRNR2L8, CLTA, RNASE1, LAMTOR2, P4HTM, GFUS, RP11-621K7.1, SNAP47, CTRB1, DNALI1,
SMIM15, LDOC1, GLYATL1P4, NDUFA13, ARL2, H1-9P, KDELR3, DAP, DEUP1, BSCL2, C11orf71, EMP3, ISCA2, SLC25A1, RP11-963H4.2, NPW, MTCO3P11, SYNGR2, GOLGA2P4, FST, TMEM208, AKR7A2, LYPD1, F2R, AC006548.19,
AC012362.3, LPAR1, TAPBPL, DNAAF2, KTI12, DCTN6, LAPTM4A, RP11-114H23.3, PLB1, SPEF1, CASTOR1, CUEDC2, CCDC28B, RHOF, MAPK10, GTF3A, DCUN1D5, POPDC1, SPA17P1, DOLK, CNPY2, CTD-2342N23.2, MRPL34, EID1, EDEM2,
TM4SF1, CCDC51, POU3F2, EPHX4, CD58, MPV17, ZNF706, CHL1, LURAP1L, RP11-475I24.1, SIRT6, TSPO, MINPP1, MRFAP1L1, LIPG, OCIAD2, RGS6, ZNF581, FUCA2, CHLSN, TXNDC17, TPST2, EMC6, KLHDC2, SYNPR
